Organism: Homo sapiens
Source: miEAA, NPInter mature

microRNAs (1):
- hsa-miR-133a-3p

microRNA set: circNCX1
